Organism: Homo sapiens
Source: Gene Ontology annotations
Aspect: molecular function
Evidence codes: IDA direct assay; IEA electronic annotation

Genes annotated directly (1):
- NQO2 (N-ribosyldihydronicotinamide:quinone dehydrogenase 2): enables, IDA PMID:18254726; IEA

GO term: dihydronicotinamide riboside quinone reductase activity
Catalysis of the reaction: 1-(beta-D-ribofuranosyl)-1,4-dihydronicotinamide + a quinone = 1-(beta-D-ribofuranosyl)nicotinamide + a hydroquinone.
Identifier: GO:0001512
Synonyms: ribosyldihydronicotinamide dehydrogenase (quinone) activity
Parent terms: is a oxidoreductase activity, acting on diphenols and related substances as donors
